Compound: GERONTOXANTHONE I
Species: Homo sapiens
Database: DGIdb

Targets (4):
- HSP90AA1 (heat shock protein 90 alpha family class A member 1): DTC
- SMAD3 (SMAD family member 3): DTC
- KDM4A (lysine demethylase 4A): DTC
- GMNN (geminin DNA replication inhibitor): DTC
